Organism: Gallus gallus
Source: Gene Ontology annotations
Aspect: cellular component
Evidence codes: IBA biological aspect of ancestor; IEA electronic annotation

Genes annotated directly (2):
- PIH1D2 (PIH1 domain containing 2): part of, IBA
- RPAP3 (RNA polymerase II associated protein 3): part of, IEA

GO term: R2TP complex
A highly conserved protein complex comprised of two ATP-dependent DNA helicases (Rvb1p and Rvb2p in yeast, Pontin52 and Reptin52 in humans), Pih1p in yeast or PIH1D1 in humans, and Tah1 in yeast or RPAP3 in humans. The complex associates with Hsp90 and is thought to have a role in assembly of large protein or protein/nucleic acid complexes. In this role it is involved in multiple processes such as box C/D snoRNP biogenesis, phosphatidylinositol-3 kinase-related protein kinase (PIKK) signaling, RNA polymerase II assembly, and others.
Identifier: GO:0097255
Parent terms: is a protein-containing complex
